GO term: forebrain neuron differentiation
Species: Macaca mulatta
Database: Gene Ontology annotations
Description: The process in which a relatively unspecialized cell acquires specialized features of a neuron that will reside in the forebrain.
Identifier: GO:0021879
Parent terms: is a central nervous system neuron differentiation; part of forebrain generation of neurons
Child terms with annotated genes: striatal medium spiny neuron differentiation (2); forebrain neuron fate commitment (1); forebrain neuron development (13); cerebral cortex neuron differentiation (5)
Aspect: biological process
Evidence codes: IEA electronic annotation

Genes annotated directly (1):
- CSF1R (colony stimulating factor 1 receptor): involved in, IEA

Further genes annotated to more specific terms (21):
RAPGEF2, OPHN1, TOX, ZMIZ1, NDNF, PLXNA3, ADAT2, NRP2, UQCRQ, CHD5, LHX8, SEMA3E, INHBA, PLXNA1, LHX6, SHANK3, SCYL2, C3H21orf91, TBR1, ASCL1, OGDH
